# abnormal Purkinje cell dendrite morphology

Organism: Mus musculus
Source: Mouse Genome Informatics, Mammalian Phenotype annotations of single-gene genotypes

any structural anomaly of the Purkinje cell body projections with hundreds of parallel spiny branches reaching up into the molecular layer

Genes whose perturbation gives this phenotype (62):
- Acp2 (acid phosphatase 2, lysosomal): Acp2<nax>/Acp2<nax> PMID:15503243
- Afg3l2 (AFG3-like AAA ATPase 2): Afg3l2<Emv66>/Afg3l2<+> PMID:19625515
- Agtpbp1 (ATP/GTP binding protein 1): Agtpbp1<pcd>/Agtpbp1<pcd> PMID:7891151
- Ankfy1 (ankyrin repeat and FYVE domain containing 1): Ankfy1<Gt(RRE069)Byg>/Ankfy1<+> PMID:28588446
- Arcn1 (archain 1): Arcn1<nur17>/Arcn1<nur17> PMID:20502676
- Atm (ataxia telangiectasia mutated): Atm<tm1Fwa>/Atm<tm1Fwa> PMID:10716718
- Atxn1 (ataxin 1): Atxn1<tm1Hzo>/Atxn1<+> PMID:12086639
- Bcl2l2 (BCL2-like 2): Bcl2l2<Gt(ROSA)41Sor>/Bcl2l2<Gt(ROSA)41Sor> PMID:18551174
- Bicd2 (BICD cargo adaptor 2): Bicd2<tm1.1Hgrd>/Bicd2<tm1.1Hgrd> PMID:24614806
- Cacna1a (calcium channel, voltage-dependent, P/Q type, alpha 1A subunit): Cacna1a<rkr>/Cacna1a<rkr> PMID:11160387; Cacna1a<tg-4J>/Cacna1a<tg-4J> PMID:18597946; Cacna1a<Tg-5J>/Cacna1a<+> PMID:18597946; 2 more
- Cadps2 (Ca2+-dependent activator protein for secretion 2): Cadps2<tm1Tfr>/Cadps2<tm1Tfr> PMID:17344385
- Camk4 (calcium/calmodulin-dependent protein kinase IV): Camk4<tm1Tch>/Camk4<tm1Tch> PMID:10964952
- Ccnd2 (cyclin D2): Ccnd2<tm1Wbg>/Ccnd2<tm1Wbg> PMID:10101126
- Cend1 (cell cycle exit and neuronal differentiation 1): Cend1<tm1.1Rmat>/Cend1<tm1.1Rmat> PMID:20153830
- Cers1 (ceramide synthase 1): Cers1<to>/Cers1<to> PMID:15248193; Cers1<fln>/Cers1<fln> PMID:21625621; Cers1<to>/Cers1<to> PMID:21625621
- Cmya5 (cardiomyopathy associated 5): Cmya5<tm1Cap>/Cmya5<tm1Cap> PMID:34037836
- Dab2ip (disabled 2 interacting protein): Dab2ip<Gt(OST348452)Lex>/Dab2ip<Gt(OST348452)Lex> PMID:23326475
- Dgkg (diacylglycerol kinase, gamma): Dgkg<tm1Yash>/Dgkg<tm1Yash> PMID:32033984
- Dnm1 (dynamin 1): Dnm1<Ftfl>/Dnm1<Ftfl> PMID:20700442
- Dpysl5 (dihydropyrimidinase-like 5): Dpysl5<tm1Gosh>/Dpysl5<tm1Gosh> PMID:21289187
- Foxp2 (forkhead box P2): Foxp2<tm1Bux>/Foxp2<tm1Bux> PMID:15983371; Foxp2<tm1Momo>/Foxp2<tm1Momo> PMID:18287060
- Gas1 (growth arrest specific 1): Gas1<tm1Fan>/Gas1<tm1Fan> PMID:11456442
- Grid2 (glutamate receptor, ionotropic, delta 2): Grid2<ho-Nancy>/Grid2<ho-Nancy> PMID:11672610; Grid2<ho-4J>/Grid2<ho-4J> PMID:11672610; Grid2<tm2Msmh>/Grid2<tm2Msmh> PMID:18249497; 2 more
- Herc2 (HECT and RLD domain containing E3 ubiquitin protein ligase 2): Herc2<Gt(AR0530)Wtsi>/Herc2<+> PMID:27528230
- hpc (hyperspiny Purkinje cell): hpc/hpc PMID:6841964
- Ip6k3 (inositol hexaphosphate kinase 3): Ip6k3<tm1.1Snyd>/Ip6k3<tm1.1Snyd> PMID:26245967
- Kcnj6 (potassium inwardly-rectifying channel, subfamily J, member 6): Kcnj6<wv>/Kcnj6<wv> PMID:11596045; Kcnj6<wv>/Kcnj6<+> PMID:11596045
- Kif14 (kinesin family member 14): Kif14<lag>/Kif14<lag> PMID:23308235
- Map1a (microtubule-associated protein 1 A): Map1a<tm1.2(KOMP)Mbp>/Map1a<tm1.2(KOMP)Mbp> PMID:25788676; Map1a<m1J>/Map1a<m1J> PMID:25788676
- Map1b (microtubule-associated protein 1B): Map1b<tm1Rak>/Map1b<+> PMID:8577753
- Mapk8ip2 (mitogen-activated protein kinase 8 interacting protein 2): Mapk8ip2<tm1.1Gol>/Mapk8ip2<tm1.1Gol> PMID:21048139
- Marveld1 (MARVEL (membrane-associating) domain containing 1): Marveld1<tm1.2Liy>/Marveld1<tm1.2Liy> PMID:30250269
- Micu1 (mitochondrial calcium uptake 1): Micu1<em#Fink>/Micu1<em#Fink> PMID:27477272
- Mtcl1 (microtubule crosslinking factor 1): Mtcl1<Gt(AT0556)Wtsi>/Mtcl1<Gt(AT0556)Wtsi> PMID:28283581
- Myh10 (myosin, heavy polypeptide 10, non-muscle): Myh10<tm5Rsad>/Myh10<tm5Rsad> PMID:16481398
- Myo5a (myosin VA): Myo5a<d-n>/Myo5a<d-n> PMID:21508232
- nd (nodding): nd/nd PMID:2280222
- Npc1 (NPC intracellular cholesterol transporter 1): Npc1<m1N>/Npc1<m1N> PMID:12528192; Npc1<tm1.1Dso>/Npc1<tm1.1Dso> PMID:26019327; Npc1<tm1Tacf>/Npc1<tm1Tacf> PMID:28167839
- Nr1d1 (nuclear receptor subfamily 1, group D, member 1): Nr1d1<tm1Ven>/Nr1d1<tm1Ven> PMID:10704394
- Ntrk2 (neurotrophic tyrosine kinase, receptor, type 2): Ntrk2<tm1Bbd>/Ntrk2<tm1Bbd> PMID:9728915
- Plaa (phospholipase A2, activating protein): Plaa<em1Pmi>/Plaa<em1Pmi> PMID:28413018
- pogo (pogostick): pogo/pogo PMID:11154761
- Prex2 (phosphatidylinositol-3,4,5-trisphosphate-dependent Rac exchange factor 2): Prex2<Gt(RRD186)Byg>/Prex2<Gt(RRD186)Byg> PMID:18334636
- Prkcg (protein kinase C, gamma): Prkcg<em1Jpka>/Prkcg<em1Jpka> PMID:33478986; Prkcg<em1Jpka>/Prkcg<+> PMID:33478986
- Prmt8 (protein arginine N-methyltransferase 8): Prmt8<tm1d(EUCOMM)Wtsi>/Prmt8<tm1d(EUCOMM)Wtsi> PMID:26665171
- Rora (RAR-related orphan receptor alpha): Rora<tm1Mba>/Rora<tm1Mba> PMID:9520475; Rora<sg>/Rora<sg> PMID:641237
- Sacs (sacsin): Sacs<tm1(NCOM)Mfgc>/Sacs<tm1(NCOM)Mfgc> PMID:22307627
- Scyl1 (SCY1-like 1 (S. cerevisiae)): Scyl1<mdf>/Scyl1<mdf> PMID:17571074
- Skor2 (SKI family transcriptional corepressor 2): Skor2<tm1Yono>/Skor2<tm1Yono> PMID:24491816
- Slc25a46 (solute carrier family 25, member 46): Slc25a46<atc>/Slc25a46<atc> PMID:28376086
- Sptbn2 (spectrin beta, non-erythrocytic 2): Sptbn2<Gt(XK442)Byg>/Sptbn2<Gt(XK442)Byg> PMID:20231455
- Stk38l (serine/threonine kinase 38 like): Stk38l<Gt(RRT116)Byg>/Stk38l<Gt(RRT116)Byg> PMID:24719112
- stu (stumbler): stu/stu; stu/stu PMID:7225892
- Stub1 (STIP1 homology and U-Box containing protein 1): Stub1<tm1Cpat>/Stub1<tm1Cpat> PMID:24113144
- tip (tippy): tip/tip PMID:25626522
- Tor1a (torsin family 1, member A (torsin A)): Tor1a<tm2Wtd>/Tor1a<+> PMID:24121114
- Trpc3 (transient receptor potential cation channel, subfamily C, member 3): Trpc3<Mwk>/Trpc3<+> PMID:19351902
- Ugt1a2 (UDP glucuronosyltransferase 1 family, polypeptide A2): Ugt1<tm1.1Afmu>/Ugt1<tm1.1Afmu> PMID:22094718; Ugt1<tm1.1Afmu>/Ugt1<tm1.1Afmu> PMID:25062689
- Vim (vimentin): Vim<tm1Cba>/Vim<tm1Cba> PMID:9888296
- Wdr81 (WD repeat domain 81): Wdr81<nur5>/Wdr81<nur5> PMID:23595742
- Zfp212 (Zinc finger protein 212): Zfp212<em1Jhsn>/Zfp212<em1Jhsn> PMID:34815492
- Zfp423 (zinc finger protein 423): Zfp423<tm1.2Ngc>/Zfp423<tm1.2Ngc> PMID:16943432; Zfp423<tm1Reed>/Zfp423<tm1Reed> PMID:17524391

Identifier: MP:0008572
Synonyms: abnormal Purkinje cell dendrites; abnormal Purkinje cell dendritic arbor
Parent terms: is a abnormal Purkinje cell morphology; is a abnormal dendrite morphology
